Gene list: dorsal part of alar p3
Species: Mus musculus (genes given as human orthologs)
Database: Harmonizome dataset Allen Brain Atlas Adult Mouse Brain Tissue Gene Expression Profiles
Set type: tissue
Association: gene-tissue associations by differential expression of gene across tissues
Measurement: gene expression by in situ hybridization

High expression (401):
LOC101929327, CTPS1, MUSK, USF3, IL10RA, CRLS1, P2RY1, HNRNPH3, AK9, CFAP95, OR4K5, TSKU, MRPL41, IBSP, CRB1, POLA1, INPP4B, NECAB1, TSPAN4, CA9, CFAP126, ADGRD1, ID4, CCL25, DDAH1,
SAXO4, RAD9B, DSG2, CEP152, CASD1, MCUB, DSG4, HENMT1, CACNA1G, SYT6, CLU, TEKT1, CFAP43, RSPO1, CFAP161, CAPSL, MIA, SPATA22, MEFV, SLC45A2, RBFOX1, S100A13, GALNT5, FBXL13, KIF9,
LRRC46, INSRR, KCNMB1, POSTN, ODF1, DNAH12, FAM151B, ESR2, LRRC36, CFAP44, TTC21A, ANKUB1, SHC1, MAN2B2, SPA17, TBCK, HSH2D, KCNK16, XPR1, SCN3A, NPB, FMO2, GBX2, IDH2, AK7,
C16orf54, EVA1B, MAP3K19, APOBEC4, GPX8, GRK5, FZD7, CNMD, DNAH2, THBS2, MAK, CFAP70, SH3BGRL, DNALI1, CIB4, SH2B2, HFM1, SLC2A1, CD55, DNAAF3, POLR3B, SNAPC3, UQCC2, CABCOCO1, SOX2,
GREB1, USP18, ZFHX3, SNX31, RARRES2, GPX1, BAHCC1, PAX1, SLC25A13, CDHR4, TMEM215, TNFSF13, RUNX2, SPAG8, RTL6, SMIM5, EEIG1, ARVCF, ENKUR, XIRP1, C20orf96, GSTM2, EEF1D, AP4M1, TMEM212,
REG4, MOSPD2, CLK1, ARMC3, WWC1, PGLS, PNP, RCN1, ZNF474, TSGA10, LZTS1, SLC2A13, PPAN, CD9, MIEF2, FAM216B, C2orf69, GALNT2, SPATA18, C14orf39, CHUK, TM4SF1, ITSN1, CHST10, AWAT2,
CCR10, DYNLRB2, C10orf53, GOT1L1, GLI2, IRF8, RAPGEF3, CHKA, PLCD3, ZC3H12C, PAK1IP1, OR13J1, CES3, TTC29, LOC100652824, PHF5A, CERS4, PRLR, AADACL4, PDGFRA, CFAP65, FANCI, ATOSB, DNAI2, DYNLT4,
UBXN10, PNRC2, C5, MTTP, NPL, SNTB1, EFHC2, LOC100506944, SUCO, CD3D, RREB1, LTBP1, NANOS3, TRAPPC14, NUDT2, TMEM107, CCDC169-SOHLH2, RERG, EPHX2, EZR, VWA3A, GPR17, EPGN, JAM2, XPO1,
MRPL36, FUBP1, EOMES, GDPD2, DNAH6, DNAH5, NCDN, LAMA3, GRIK1, SPATA24, ADGRB3, ATAD5, GPR153, COL18A1, SYT10, AP1S3, TMEM258, OPRM1, ANKRD44, IL18RAP, CSF1, DDR1, WRN, NXPE4, TRAIP,
SLC23A2, LILRB4, COL8A2, MAOB, AGL, CDH26, RNPEP, ARMC2, PYY, LIAT1, LRFN5, ECRG4, PROM2, CNTN4, DLEC1, ZMYM6, TSNAXIP1, EPHA1, RRM2, CTSC, ACACB, PPIL6, BRDT, FRMPD2, CCDC136,
NUPR2, C22orf23, CFAP54, DENND2C, KLHDC7A, CALR, VWA3B, ZNF644, ARMCX2, TOX, CFAP157, LIMD1, XKR9, STEAP1, CNTNAP3, FAM221B, DNAH10, EDN1, KLHDC8B, L1CAM, LYRM9, FSIP1, TTC12, RDH5, TIMP3,
TNFSF8, XRRA1, RING1, DNAH9, RIPOR2, PHKA1, SMURF2, TRPV4, ZNF423, DYDC2, MLST8, CPXCR1, PRKG2, RP2, UPK3BL1, ENTPD5, MMP12, PALMD, TTLL8, SPAG16, ANO1, ITGB2, COX18, DRC11, CRHR2,
SORBS3, PCSK2, CDCA8, NDST1, ADH1C, PCOLCE2, APOLD1, BRWD3, TTR, CYLD, TOM1, RNFT1, EFHC1, TTC14, SGCG, COL4A4, TYSND1, FMNL3, GPR4, GLP1R, RSBN1L, SLC31A1, VWC2, ZMAT4, STOML3,
PLA2G3, DNAI4, TSSK4, PNISR, ZMYND10, TMEM150C, DNAH1, OR9Q1, TP53I13, ATP7A, CTNNB1, JAM3, CFAP100, TSPAN33, FLCN, CCDC60, TSHR, EPB41L4B, CIMIP5, MFRP, KRT18, ZBBX, CFAP69, RBM27, BANF2,
PBXIP1, GRIN2D, IL36R, C16orf46, TOX3, DPP7, RNASET2, IRX4, MLF1, PAPPA2, SERPINB7, SLC24A3, PDLIM4, POLK, ADRA2B, FAP, FAM53C, TERF2, MAP3K8, IGSF5, DLC1, ODAD1, CCDC146, SLC39A12, CPSF4,
ELMO3, LOXL2, BRME1, SCN5A, CSRP2, MORN1, SFXN1, SPAG6, ZFYVE27, RIBC2, HNRNPH1, SAXO2, MAPK15, CADM1, MAGEL2, ODAD2, DBR1, TNFAIP8, LRRK2, KLHL38, SLC8B1, TEKT4, ACAA2, MAOA, LTN1,
LRTM2

Low expression (330):
KRT4 MAB21L3 CPN2 SLC22A16 ADA DCAF17 WASHC5 GPHB5 LOC152586 GNAZ ZNF362 UGT2A3 MSRB2 GCGR HERPUD2 MTF1 MBNL3 ZFAND2B HARS1 RMC1 SLC4A7 SDHAF3 DCAF4 TMPRSS11F RARA
IRAK4 MPO CLRN1 AP4B1 BCDIN3D C12orf42 YPEL5 BEST2 RNPEPL1 TM4SF4 EFNA3 ASB12 GLYCTK GATAD2A OXNAD1 RNF185 C5orf63 MST1R APLNR PINX1 TASL RBMX2 FHL2 CIDEC NEUROD6
PLEK2 ARMCX5 TUBD1 TSC22D2 GPR119 TMEM117 SZT2 ZBTB18 NEUROD1 GCM1 PXK OR4B1 UMOD MRPL22 CYB561A3 GFPT2 RNF40 DNAJB13 CCS BLOC1S3 NRCAM CDKN2AIP DEF6 SCNN1B PRSS12
TOMM40 FSTL3 TRAF3IP3 CCDC63 BBLN SEPTIN6 ATP4A SIRT3 NIFK PTGIR C2orf68 HAUS7 SDR42E1 PIGC PXMP4 ACOT9 PDZK1 FGF4 KASH5 BCL7B CDK20 CHCHD5 SOX6 RGS18 CHRD
CAMP ETV6 C2orf80 MRPL53 IGHMBP2 TSGA10IP SLC38A9 GDF7 REN TGFBRAP1 SYN3 HIF1AN GRIPAP1 TCFL5 TRDN FBXO46 NPNT WASHC4 NNMT TEX12 GNPDA1 LYSMD2 TXNDC15 TSEN54 GBP5
SAMD15 ICA1 FCRL1 MPL ST8SIA5 CALN1 ZZZ3 ABLIM2 TMEM80 UGT2B10 IRF2 POU4F3 TMPRSS11D SVIP SCGB1A1 ATP12A ARRDC2 SLC38A7 AURKB NUP42 ST3GAL5 SIGLEC9 SMIM19 POP5 CDKN3
MYBPC1 HSD17B2 HOXC13 MEGF10 DIABLO GABRP L3MBTL4 DMGDH EFHD1 GPR87 POP7 MTHFD2 FUNDC1 TBP P3H1 PPP4R3B LYSMD3 EVPL ZNF691 NAA15 GALNT11 MRGPRF HTR3B MUCL3 POFUT4
CCRL2 ERBB2 ABCB6 ST3GAL3 MANEA BFAR NOP53 PPP1R7 PLAC8L1 AMDHD1 ENDOV ROMO1 CAMK2G CSNK2B PELI3 OR51F2 TNK2 KBTBD2 SLAMF6 FBXW5 TXK GAL3ST4 CELA2A ABCD2 RIGI
OR52B2 WDR18 GMDS SMG5 PGM2 MTX1 OR6B1 ADAM18 DHRS7C DHX34 KLK5 KCNC4 STX1B ZG16 AKT1S1 SPMIP3 NFIB MYPN A1CF ZDHHC13 PPIP5K2 NFYB CD2 DAB2IP SYNCRIP
BTK STK35 DNAJC19 CDKN2D CNKSR2 INPP5E COMMD5 TAX1BP1 GLCCI1 RBM46 HMOX2 SLC2A3 NUFIP2 TRAPPC1 FUT1 OR52L1 DRAM1 POC5 CYP27B1 PGGHG MINPP1 CDK5 AGTR1 CD200R1 SHQ1
PHOSPHO1 EFR3A SENP1 PIN4 PRMT7 EFCAB7 CLEC12B ANGPTL1 ABHD16B ZNF606 CXCR2 SLC16A8 FGF20 HEMK2 FOXH1 STX19 RPP25 SRP54 GLS2 UEVLD FNDC10 TMEM230 POLR2B OR11A1 ANKRD46
PRELID3A CAMSAP1 GLMN JARID2 CD8A RNF19B REEP6 FEM1A MYBPC2 PEX14 MGST3 RECQL APAF1 ACKR3 LMAN2 DHH TAS1R2 DCBLD2 MCEMP1 PWP1 CEP41 ZNHIT2 CACYBP FLNC MRPS25
VMP1 REC114 TEDC2 CRLF1 PEDS1 C2orf76 GPR18 TNFSF12 MLXIPL PSMD7 COX6B1 DPAGT1 PAN2 GSX2 RNASEH2B ACBD6 SERPINE1 GINS4 TNNI3K TLX3 CIAO3 BRICD5 TTC24 KLHL27 SLC7A2
TFAP2A YJU2B CSTF2T KCNAB3 INHBA
